# TG(20:4(8Z,11Z,14Z,17Z)/18:3(9Z,12Z,15Z)/20:4(8Z,11Z,14Z,17Z))

Organism: Homo sapiens
Source: Harmonizome dataset HMDB Metabolites of Enzymes
Set type: metabolite
Association: protein-metabolite associations by manual literature curation
Measurement: association by literature curation

Genes (34):
APOA1 APOA4 APOA5 APOB APOC3 APOE CD36 CEL CES1 CETP CPT1A CPT1B CPT2 DGAT1 DGAT2 LIPA LIPC LIPE LIPF LIPG LPL MGLL MOGAT1 MOGAT2 MOGAT3
MTTP P4HB PLB1 PNLIP PNLIPRP1 PNLIPRP2 PNPLA3 PNPLA4 SLC27A1

Link: http://www.hmdb.ca/metabolites/HMDB55651
